# cell population proliferation

Organism: Mus musculus
Source: miEAA, miRPathDB GO Biological process mature

microRNAs (13):
- mmu-miR-135a-5p
- mmu-miR-152-3p
- mmu-miR-1960
- mmu-miR-135b-5p
- mmu-miR-5110
- mmu-miR-3080-3p
- mmu-miR-148a-3p
- mmu-miR-511-5p
- mmu-miR-540-5p
- mmu-miR-148b-3p
- mmu-miR-27a-5p
- mmu-miR-133b-3p
- mmu-miR-532-5p
